# Meesmann corneal dystrophy 1

Organism: Rattus norvegicus
Source: Alliance of Genome Resources disease annotations
Evidence codes: IEA electronic annotation

A Messmann corneal dystrophy that is characterized by the presence of multitudinous microcysts within the anterior epithelium and that has material basis in heterozygous mutation in the KRT12 gene on chromosome 17q21.

Associated genes (1):
- Krt12 (keratin 12): implicated via orthology, IEA based on KRT12 (Hsa)

Identifier: DOID:0080670
Synonyms: MECD1
Parent terms: is a autosomal dominant disease; is a Meesmann corneal dystrophy
